PRDM10 (PR/SET domain 10)
Homo sapiens, ChEA3 tissue library, prostate

Content: genes co-expressed with the factor in samples of this tissue

Co-expressed genes (300):
DIP2B, USP7, HELZ, EMSY, SP1, RPS6KB1, MED13, BTAF1, VWA8, MED13L, MGA, NAA25, RNF169, DDX18P1, RESF1, NF1, KRR1P1, TAS2R15P, RP11-210N13.1, RP11-192M23.1, FRS2, RP11-474L23.3, TAS2R19, MINAR1, RPL21P8,
DDX18P5, TAS2R18P, CTD-2017C7.3, LARP4B, SPTLC2, ZBED6, RP11-278C7.1, RP11-56B16.1, SNRPGP18, FHIP1A, RPL32P26, FAM204CP, PRR14L, CEP83, RALGAPA1P1, HMGB1P14, TAS2R20, RPL36AP48, TMTC2, RBM26, MBTD1, SLC10A1, COG3, ARID2, TRIP11,
RP11-385D13.1, RP11-712B9.6, AQR, RP11-801G16.2, SIX4, GCOM1, AC124312.1, INO80, PIAS1, FRYL, CPSF6, VEZT, TLK2, TBK1, RP11-511H9.3, RALGAPA1, FAM76B, TMCC3, KMT5B, PTPN2P1, TPP2, TCF20, QRSL1P3, ATG2B, NCOA3,
DOCK9, RFX7, NUFIP2, ATP5PBP1, TPRKBP2, PPP4R3A, RP11-471L13.3, GLIPR1L1, TAS2R46, KIAA0753, ZC3H11A, BLTP3B, ACACA, TAS2R31, RBM12, PIK3C2A, RP11-288K12.1, HEATR1, CEP192, USP6NL, LCOR, CTNND1, RP11-632K20.7, DYRK1A, HNRNPMP1,
RALGAPB, RP11-927P21.5, CDK12, RP11-155N3.4, CRY1, ARHGAP32, CTD-2540L5.9, ARHGEF12, ZBTB39, NAA16, RP11-123C21.3, RP11-677M14.6, RC3H1, RP11-263K4.1, SYNJ1, RP11-114M5.1, RP13-104F24.1, RP11-329J18.4, RP3-521E19.3, ZNF207, RPL36AP41, TCP11L2, ZBTB1, RP11-123C21.2, RPL21P5,
CH17-258A22.4, TAS2R50, RP11-350D17.3, TAS2R64P, CTAGE3P, MYO5C, CHD8, CRNKL1, CEP350, RP1-37M3.8, BMS1P8, PHB1P13, SHLD2, TRPM7, HNRNPA1P29, RPL34P21, RP11-556O9.4, ZNF407, MEGF11, MTATP6P15, MIB1, ZCCHC2, PPP6R3, SEC24B, WDR20,
WASHC4, ARK2N, PSMA2P1, TOP2B, RPL35AP31, SSH2, SMCR8, ZNF543, PDS5A, GABPB1, EGLN3P1, CLEC1B, TTC9, CENPCP1, TAF9BP1, ECPAS, USP12, DICER1, ZBTB44, SBNO1, BRWD1, RAPGEF6, OSBPL8, ARFGEF2, SLK,
RPS6P16, SPG11, FNBP1L, GPRC5D, RP11-314N13.10, RNF113B, RP11-673D15.8, MAB21L1, MON2, RAB8B, ZFC3H1, RP11-673D15.9, FGD4, AP1G1, CCDC6, RELCH, GOLGA3, MPZL3, WNK1, CTD-2566J3.2, AKAP11, SMCHD1, GCNT7, RP11-162A12.3, RNF111,
HMGB3P4, BTBD7, ATP1B1P1, SNRPGP14, RP11-73M18.11, BNIP3P26, SMARCE1P1, RP11-212D19.5, SUDS3, EIF4BP5, MORC3, RPS2P41, CCDC186, PAPOLA, ZNF41, SMG1P2, PRDM4, BMS1P10, RPS29P22, SGMS1, EXPH5, PRH2, CRYBA1, AP000866.1, STYK1,
RP11-578F21.1, RP11-19G24.1, MYCBP2, MYO5B, DNAH10, AC011330.5, ZNF518B, WAPL, PAXBP1, PALS2, ERCC6, UTP20, ENTPD7, RPL31P58, PICALM, RP11-5N19.3, TJP1, RP11-798G7.4, SERPINE3, VPS13C, RP11-46I1.2, TAOK1, CCNT1, FBXO34, USP47,
TAF4B, RP11-451F14.1, RP11-19G24.2, UBR1, PSMD10P1, RP11-680L20.1, WDR37, PIBF1, ASB7, RANBP2, CREBZF, ATP11B, ESCO1, TAS2R63P, CH17-431G21.1, PCF11, SIX6, TBC1D15, ITCH, DYRK2, YES1, KARS1P1, UBE4A, AC074141.1, RP11-274J7.3,
ZNF652, NUP50, RP11-478C6.4, RP11-56H7.2, RP11-793H13.12, ETNK1, RPS20P31, ZNF614, MTND5P15, RAD51AP1P1, FNDC3A, RP11-424M22.1, RLIM, LIG3, RP11-330L19.2, DHX15, RP3-405J10.5, HMGN1P2, STRN, METTL21AP1, MSANTD2, LRRC37B, RP4-620E11.4, UBR5, ANAPC1
